Organism: Mus musculus
Source: CellMarker 2.0
Tissue: Bone marrow
Condition: normal

Marker genes (1):
- Ptprc (protein tyrosine phosphatase receptor type C): experiment (PMID 30661248)

Cell type: Kupffer cell, Bone marrow
Cell Ontology: CL:0000091
Papers: Lymphocyte Antigen 6 Complex, Locus C + Monocytes and Kupffer Cells Orchestrate Liver Immune Responses Against Hepatitis B Virus in Mice. Hepatology (Baltimore, Md.) 2019 (PMID 30661248)
